IRX5 (iroquois homeobox 5)
Homo sapiens, ChEA3 tissue library, retina

Content: genes co-expressed with the factor in samples of this tissue

Co-expressed genes (300):
GABPB1, CNTNAP4, ZKSCAN2, ZSCAN29, VSX2, LRRN3, CASTOR3P, KLF12, TOX3, LYSMD4, NSG2, ARHGAP21, METTL3, ARGLU1, SOX2, CADM3, NCAM1, B3GLCT, CTCF, SLTM, USP43, TMTC2, CDH20, DCTN5, FYN,
USP47, BMAL1, HERC1, DNM1L, RIMS3, LSM11, RTN4, ZNF821, NIN, PHLPP1, PTPRO, MAP6, MAGEE2, THSD7A, PAK5, NWD2, TP53BP1, C2CD5, RHBDL3, ZDHHC17, GRIA1, TRIM67, LEO1, SCN2A, DAPK1,
PAK3, ABAT, VSTM2B, FBXW7, PKIA, CXXC4, C3orf70, FABP7, MAGI1, SORCS1, ADAMTS18, ASXL3, DIPK1C, OGA, ATL1, KMT5B, CELF4, TMEM35A, MAPK8, ZNF423, TFAP2B, KDR, NRCAM, RBBP6, SH2D7,
AGO4, SEZ6L, B3GALT2, CREBZF, LUC7L, DPY19L2, CCP110, SYT11, CLASP2, HCN4, FAM219B, MTERF4, VPS45, GNG2, ST6GAL2, CELF5, ASTN1, GRIA4, PAN3, DNAAF9, ADARB1, VPS13C, EPM2AIP1, AIF1L, MACROH2A1,
PIP4K2B, ZSWIM5, ZNF521, HECTD2, TCF12, ATG2B, ARK2C, SPTAN1, CHD2, JPH4, SEMA6A, ANP32A, GATB, MYT1, CLK1, CD200, CUX2, LRRC49, MATCAP1, KIDINS220, LUC7L3, KBTBD2, NES, DCAF8, KAT6B,
PAX6, SEPTIN7, MTERF2, EML1, SLC25A27, PTPRD, TFAP2A, KIAA0408, RGS8, KLHL14, ANGPTL1, CGN, YTHDC1, FAM168A, MYEF2, RIMKLB, PCYT1B, ZNF300, CNR1, CDK14, ARHGEF7, SNRPGP10, ANKRD10, KIF5C, GRIA2,
SALL3, TUBGCP3, GDPD3, TRAPPC6B, TMOD2, NT5C2, PREX1, ZDHHC13, FXYD6, MDGA1, ZCCHC12, SF3B1, MAB21L1, HNRNPH1, GABBR1, DCLK2, ZFP62, RTN1, DENND11, TBX2, TCF4, DMTF1, DYNC1LI2, BTAF1, ADAM3B,
DSCAM, SCN3A, PCDH8, CAMK4, P2RY1, ZNF248, SPIN3, MAPT, GDPD2, EPC2, GRM3, KLHDC8A, PCGF3, TIA1, SEPTIN6, MTURN, MED13L, GTF2IP4, MARK1, CELF2, ADAM22, BACH2, POU3F2, AP4B1, ZNF662,
MOB3B, USP7, EPB41, DENND5A, HMGN2, TRIM9, SPON1, PLPPR1, TMTC4, FEZF2, RBM4B, RRN3P1, HNRNPDL, ZDHHC8BP, WDR48, DRP2, BRD7, GTF2IP1, RP11-266L9.6, DYNC1I2, GPM6A, LGI4, HMGN2P15, MYCBP2, JAKMIP2,
SUPT7L, CBLN2, INPP5F, CECR2, TMEM121B, RNF144A, OTUD7A, ILDR2, NEUROD4, SORCS2, RBM5, DACH2, NALF2, SYT6, CACNG5, MUM1, UPF3A, NLGN3, NKD1, CSRNP2, SHISA7, PLXNA2, SLC35F1, STRIP1, NNAT,
BTBD8, ARHGEF26, BEND7, RASA4, FGF9, PCDH19, PARP6, DACH1, LGR4, KIT, BHLHE22, USPL1, BTBD3, TSC1, KIAA0753, TRIM52, BOD1L1, MAGOH2P, GTF2IRD2B, CRABP1, PNISR, FAM168B, GABRA3, SRGAP3, DDX17,
NR2E1, RBM6, DTX4, CLK4, MTMR4, GLRA2, EWSR1, SMIM18, VASH2, U2SURP, FAM184B, TTC21B, BCHE, SEPTIN3, DNMT3B, FAN1, TOP2B, TTC14, SART3, CSRNP3, NLGN4X, RP11-182J1.14, RNF146, DCLK1, LRRTM2
